Organism: Homo sapiens
Source: miEAA, NPInter mature

microRNAs (2):
- hsa-miR-20b-3p
- hsa-miR-100-5p

microRNA set: NLRP3
